growth in exponential phase: arrested
Saccharomyces cerevisiae S288C, Saccharomyces Genome Database phenotype annotations

Growth in liquid culture during the exponential phase.

Child terms with annotated genes: growth in exponential phase: arrested (doxorubicin) (3); growth in exponential phase: arrested (sodium chloride) (1)

Genes whose perturbation gives this phenotype (4):
- CYS4 (cystathionine beta-synthase CYS4): null, classical genetics, methionine-containing, cysteine depletion and rapid growth arrest when cells are grown in media that only contains methioni PMID:39138175
- KIN28 (TFIIH complex serine/threonine-protein kinase subunit KIN28): conditional, classical genetics, irreversible growth arrest in the presence of 2 μM chloromethylketone (CMK), an ATP analog bearing a PMID:27477907
- CDC28 (cyclin-dependent serine/threonine-protein kinase CDC28): conditional, classical genetics, growth is inhibited 50% when treated with 50-100nM of a PP1 derivative and completely arrest at 500  PMID:11014197
- GPI8 (GPI-anchor transamidase): overexpression, classical genetics, drastic growth inhibition, indicative of a dominant negative effect, counteracted by overexpression  PMID:10727241

Further genes annotated to more specific terms (4):
ACO1, HOG1, MRPL6, NDI1
